# glycosaminoglycan binding

Organism: Rattus norvegicus
Source: Gene Ontology annotations
Aspect: molecular function
Evidence codes: IBA biological aspect of ancestor; IDA direct assay; IEA electronic annotation; IPI physical interaction; ISO sequence orthology; ISS sequence or structural similarity; TAS traceable author statement

Binding to a glycan (polysaccharide) containing a substantial proportion of aminomonosaccharide residues.

Genes annotated directly (7):
- Crispld2 (cysteine-rich secretory protein LCCL domain containing 2): enables, IBA; ISO
- Gns (glucosamine (N-acetyl)-6-sulfatase): enables, IPI with PubChem_Compound:160936 PMID:3161730
- Gzmk (granzyme K): enables, ISS; ISO
- Prss34 (protease, serine, 34): enables, IEA
- Ptn (pleiotrophin): enables, IDA PMID:7925491
- Tgfbr3 (transforming growth factor beta receptor 3): enables, TAS PMID:1333192; IBA; IEA; ISO
- Tgfbr3l (transforming growth factor beta receptor 3 like): enables, IBA

Genes annotated directly: enables, ISO (10):
C20h6orf15, Dcn, Egflam, Eng, Mamdc2, Ndnf, Serpine2, Shh, Smoc2, Tgfbr2

Genes annotated directly: enables, IEA; ISO (7):
- Spock3 (SPARC/osteonectin, cwcv and kazal like domains proteoglycan 3)
- Bgn (biglycan)
- Spock2 (SPARC/osteonectin, cwcv and kazal like domains proteoglycan 2)
- Prnp (prion protein)
- Extl2 (exostosin-like glycosyltransferase 2)
- Ccdc80 (coiled-coil domain containing 80)
- Vit (vitrin)

Further genes annotated to more specific terms (150):
Aamp, Adamts1, Adamts15, Adamts5, Adamtsl5, Adgrg1, Agrn, Alk, Ambp, Ang, Aoc1, Aplp1, Aplp2, Apoa5, Apob, Apoe, App, Bmp4, Bmp7, Bsph1, Bsph2, Ccl2, Ccl5, Ccn1, Ccn2,
Ccn3, Ccn4, Ccn5, Cfh, Cfhr4, Chrd, Col11a1, Col13a1, Col23a1, Col25a1, Col5a1, Col5a3, Colq, Comp, Ctsg, Cxcl10, Cxcl11, Cxcl13, Defb15, Defb34, Dmbt1, Dpysl3, Ecm2, Efemp2, Elane,
Eva1c, F2, Fbln7, Fbn1, Fgf1, Fgf10, Fgf12, Fgf14, Fgf7, Fgfbp3, Fgfr1, Fgfr4, Fgfrl1, Furin, Gfra2, Gpnmb, Grem2, H1f1, Hbegf, Hdgf, Hk1, Hmgb1, Hrg, Hrgl1, Hsd17b12,
Impg1, Impg2, Itgam, Jchain, Lamc2, Lgr4, Lgr6, Lipc, Liph, Lipi, LOC134485743, Lpl, Lrpap1, Ltf, Lysmd3, Mcpt4, Mdk, Mmp7, Mpo, Mstn, Nav2, Nell1, Nell2, Nod1, Nod2,
Nrtn, Pcolce, Pcolce2, Pcsk6, Pdcd5, Pf4, Pglyrp1, Pglyrp2, Pglyrp3, Pglyrp4, Pla2g2d, Pla2g5, Postn, Ppia, Ppial4d, Prelp, Prg2, Prss57, Ptch1, Ptprc, Ptprs, Reg3g, Reg4, Rpl22, Rpl29,
Rspo1, Rspo2, Rspo3, Rtn4r, Rtn4rl1, Selp, Serpinc1, Sfrp1, Slit1, Slit2, Slit3, Thbs1, Thbs3, Thbs4, Tlr2, Tmem184a, Tnfrsf11b, Tnxb, Tpsb2, Trem2, Twsg1, Vegfa, Vtn, Zfp207, Zg16

Identifier: GO:0005539
Parent terms: is a carbohydrate derivative binding
Child terms with annotated genes: heparin binding (136); chondroitin sulfate binding (9); peptidoglycan binding (14); heparan sulfate binding (10)
